Disease: congenital myopathy 18
Species: Caenorhabditis elegans
Database: Alliance of Genome Resources disease annotations
Description: A congenital myopathy that is characterized by the onset of symptoms of muscle weakness in early childhood, including in utero and infancy and that has material basis in compound heterozygous or heterozygous mutation in the CACNA1S gene on chromosome 1q32.
Identifier: DOID:0081350
Synonyms: CMYO18; CMYP18; congenital myopathy 18 due to dihydropyridine receptor defect; congenital myopathy due to dihydropyridine receptor defect; DHPR CONGENITAL MYOPATHY; DHPRM
Parent terms: is a autosomal dominant disease; is a autosomal recessive disease; is a congenital myopathy
Evidence codes: IEA electronic annotation

Associated genes (1):
- egl-19 (Voltage-dependent L-type calcium channel subunit alpha): implicated via orthology, IEA based on CACNA1S (Hsa)
